# KCNA3

Organism: Homo sapiens
Source: Harmonizome dataset Pathway Commons Protein-Protein Interactions
Set type: interacting protein
Association: protein-protein associations from low-throughput or high-throughput protein-protein interaction data
Measurement: association by data aggregation

potassium channel, voltage gated shaker related subfamily A, member 3. Potassium channels represent the most complex class of voltage-gated ion channels from both functional and structural standpoints. Their diverse functions include regulating neurotransmitter release, heart rate, insulin secretion, neuronal excitability, epithelial electrolyte transport, smooth muscle contraction, and cell volume. Four sequence-related potassium channel genes - shaker, shaw, shab, and shal - have been identified in Drosophila, and each has been shown to have human homolog(s). This gene encodes a member of the potassium channel, voltage-gated, shaker-related subfamily. This member contains six membrane-spanning domains with a shaker-type repeat in the fourth segment. It belongs to the delayed rectifier class, members of which allow nerve cells to efficiently repolarize following an action potential. It plays an essential role in T-cell proliferation and activation. This gene appears to be intronless and it is clustered together with KCNA2 and KCNA10 genes on chromosome 1. [provided by RefSeq, Jul 2008] (NCBI Entrez Gene Database, 3738)

Genes (15):
- IL16 (interleukin 16)
- DLG1 (discs large MAGUK scaffold protein 1)
- UBC (ubiquitin C)
- NTRK2 (neurotrophic receptor tyrosine kinase 2)
- CAV1 (caveolin 1)
- CD3D (CD3 delta subunit of T-cell receptor complex)
- E2F1 (E2F transcription factor 1)
- TFRC (transferrin receptor)
- KCNA4 (potassium voltage-gated channel subfamily A member 4)
- SRC (SRC proto-oncogene, non-receptor tyrosine kinase)
- KCNA2 (potassium voltage-gated channel subfamily A member 2)
- DLG4 (discs large MAGUK scaffold protein 4)
- KCNA5 (potassium voltage-gated channel subfamily A member 5)
- BAX (BCL2 associated X, apoptosis regulator)
- KCNA1 (potassium voltage-gated channel subfamily A member 1)

Link: http://www.ncbi.nlm.nih.gov/gene/3738
